GO term: regulation of systemic arterial blood pressure by vasopressin
Species: Rattus norvegicus
Database: Gene Ontology annotations
Description: The regulation of blood pressure mediated by the signaling molecule vasopressin. Vasopressin is produced in the hypothalamus, and affects vasoconstriction, and renal water transport.
Identifier: GO:0001992
Synonyms: blood pressure regulation by vasopressin
Parent terms: is a regulation of systemic arterial blood pressure by hormone
Aspect: biological process
Evidence codes: ISO sequence orthology

Genes annotated directly (3):
- Avpr1a (arginine vasopressin receptor 1A): acts upstream of or within, ISO
- Drd5 (dopamine receptor D5): acts upstream of or within, ISO
- Avpr1b (arginine vasopressin receptor 1B): acts upstream of or within, ISO
